Phenotype: anterior neural plate formation
Species: Danio rerio
Database: ZFIN single-gene phenotypes, by affected structure or process
Description: The formation of anterior end of the flat, thickened layer of ectodermal cells known as the neural plate.
Identifier: GO:0090017
Parent terms: is a anatomical structure formation involved in morphogenesis; part of neural plate formation
Aspect: biological process

Genes whose perturbation gives this phenotype (1):
- rnf111 (ring finger protein 111): (disrupted) AB + MO2-rnf111 ZDB-PUB-150127-6
